Organism: Mus musculus
Source: DIANA-TarBase v9

Targets supported by HITS-CLIP (1392):
Pkd1, Kmt2a, Mink1, Ttc8, Ahcyl1, Alyref, Fnbp1, Esyt1, Mettl9, Opa1, Paxbp1, Prr14l, Zc3h14, Kras, Dst, Hspg2, Serinc2, Igf1r, Mmp13, Mtrr, Phf3, Specc1l, Kyat3, Frrs1, Rc3h2,
Tet2, Lonrf1, Arhgdia, Tmem47, Dhx15, Spcs1, Rragc, Larp4, Pura, Ankrd13c, Cnot6, Ubr7, Lpar4, Pdcd6ip, Trim23, Snai1, Adamts6, Sema6a, Zfp639, Tmem248, Rfc4, Itgb8, Mical3, Elf2, Gpc1,
Skil, Smarcad1, Iqgap1, Rnf111, Cramp1, Prmt5, Clec4e, Ccnf, Itgb3, Btbd9, Ncaph, Iigp1, Dip2c, Cdk5r1, B4galt3, Lamp2, Selenoi, Tsc2, Tm2d1, Smad4, Lasp1, Yod1, Zmym2, Pip4p1, Uba2,
Mlec, Adamts2, Itpripl2, Mapk1ip1l, Dyrk1a, Celf1, Akap9, Smg7, Myef2, Acbd3, Cmtm7, Cast, Neurl4, Fstl1, Fyn, Sfswap, Mga, Txnl4b, Mrs2, Baz2a, Gpihbp1, Vim, Shb, Arhgef11, Golm2,
Smc3, Atg9a, Inafm2, Stat6, Fam53b, Pigu, Cldnd1, Mpdz, Plcl2, Tnfaip2, Ugt1a7c, Fbxw11, Fzd7, Phlpp1, Sirt1, Hdlbp, F2r, Axl, Asns, Fip1l1, Abcd2, Spaca6, Hipk3, Entr1, Adipor2,
Trp53bp2, Abca1, Tmem60, Pigc, Atg2b, Camsap2, Smg5, Atad2, Wdr77, Mob4, Mylip, Slc39a7, Zfp777, Pitpnb, Nsf, Csnk2a1, Psma1, Adgre5, Ccn2, Zhx1, Nrf1, Chsy1, Ralgapb, Tmbim1, Tbx3,
Spen, Zmym4, Cpd, Dock4, Lbh, Ifngr2, Slc20a1, Elmo3, Fzd6, Zfp800, Hemgn, Shisa5, Arhgef2, Fn1, Ankrd46, Mmp11, Adam1a, Ogt, Tead1, Pdp1, Zfhx3, Creb1, Meis2, Myo5a, Lpgat1,
Tnrc6a, Ncoa6, Jmjd1c, Sesn1, Hykk, Syt12, Tfrc, Litaf, Tmx4, Fbln2, Tdo2, Stard13, Prpf40a, Hibadh, Mast2, Mcm6, Orc5, Col12a1, Mbnl2, Pfn1, Pde12, Cyp2d9, Rab5b, Pias4, Atmin,
Birc6, Phf13, Prkcsh, Anapc4, Zbtb7b, Pcca, Snx33, Cdon, Ralgapa1, Xdh, Ebag9, Ddx46, Mef2c, Lemd3, Tnrc6b, Ppp2ca, Gpd1l, Tgfbr1, Golga4, Uhrf2, Ppp4c, Gpt2, Aebp1, Aldoa, Tle3,
Tnpo2, Nufip2, Vgll3, Pitrm1, Ints8, Clpx, Cct8, Ncor2, Atad2b, Rmnd5a, Hsdl1, Zfp652, Mettl13, Epc1, Itpr1, Cd180, Wdfy3, Pgap2, Rnf213, Hif1a, Tmem106b, Prpf39, Stab1, Rasgrp2, Bcl2l2,
Xirp1, Hspa5, Manbal, Irf2bp2, Tmed5, Csde1, Smarca5, Bcl9, Rell1, Caprin1, Lpp, Irak2, Dsp, Elp1, Tmem63b, Gdf15, Dennd6a, Eme1, Gbf1, Ccar2, Slc25a3, Dip2b, Prpf38a, Nfatc3, Git1,
Dido1, Tmem59, Cacna2d1, Klc2, Myl12a, Dock8, Gnai3, Plxnd1, Igsf3, Phf14, Fzd2, Glg1, Cdc42bpb, Cyp1a2, Plekhm2, C1qtnf3, Fetub, Add3, Mtarc2, Pdhx, Nup205, Eif4g3, Sec24c, Zfp516, Nr1d2,
Plagl2, Myom2, Mecp2, Tbc1d7, Thrap3, Mex3c, Lrrc8a, Mta3, Kmt5b, Kdm3b, Cdc42bpa, Aifm1, Rbbp7, Gm20547, Tceal8, Erbin, Nopchap1, Mex3a, Cap1, Setx, Arfgef1, Bphl, Slc38a2, Rabgap1, Nup58,
Acot13, Psme3ip1, Angel2, G3bp2, Zhx2, Rnf145, Sec23ip, Trpm7, Kdm2a, Ptgs1, Lamc1, Ube2k, Iars2, Atl3, Fbxw7, Plxna1, Gmfb, Itprid2, Smurf2, Retreg2, Actr10, Fgfr1, Spp2, Zdhhc18, Nrn1,
Fblim1, Gls, Zmiz2, Ahr, Edem1, Zranb3, Oaf, Trim24, Pten, Osbpl9, Cpeb2, Adissp, Adm, Kptn, Pknox2, Smarcc2, Adck1, Arid4b, Picalm, Synj2, Tent5c, Tubg1, Nln, Rtn4, Lactb,
Lrrc32, Srebf2, Slc39a9, Mrm3, Rarres2, Mbd1, Mlxip, Lrig3, Tab2, Gas2, Bri3bp, Fam174b, Srsf7, Lipc, Golph3, Trim55, Ndst1, Rnf144b, Zfhx4, Vcpip1, Arpc1a, Pdia3, Fkbp14, Nat8f2, Ppat,
Kat7, Glyr1, Lhfpl2, Srsf2, Dhdh, Ubap2l, Prox1, Larp4b, Fhl1, Setd5, Arhgap5, Dag1, Med14, Plekha1, Wdr48, Zeb1, Pcdhgc3, Ubr4, Taok1, Slc4a7, Mtmr3, Casq2, Itprip, Tns1, Vps37a,
Gars1, Vezf1, Klf5, Nudt7, Zfr, Fmr1, Mapk6, Spred1, Mphosph8, Ppil2, Socs7, Rnf11, Dhx36, Nav2, Eps15, Zfp871, Etnk1, Eipr1, Fubp1, Zfyve1, Ppid, Cgrrf1, Sec14l2, Sacm1l, Gnb2,
Rmnd5b, Jup, Fgfr3, Zfand5, Zfc3h1, Acsl1, Atp8b2, Gpatch8, Abcb10, Usp30, Mapre1, Slc25a51, Kif2a, Usf3, Slc35a1, Map4k4, Vav3, Rcbtb2, Trim32, Dpf2, Smad1, Aox3, Mybph, Pdzd8, Dennd5b,
Tbx18, Ecpas, Ubr3, Cers6, Lars1, Ppp3cb, Prdx5, Wwc1, Kdm5b, Scrib, Mdc1, Enc1, Slu7, Snw1, Tex261, Ccnt2, Tbl1xr1, Vps54, Dennd5a, Obscn, Nacc2, Pafah1b3, Stip1, Dcp2, Ap2a1,
Rest, Insig1, Arhgap35, Bgn, Epb41l1, Zfp462, Mitf, Ube2g1, Zswim4, Herc1, Hipk1, Ints2, Ylpm1, Trak2, Nfic, Aldh4a1, Zdhhc5, Ankfy1, Trip12, Wdr82, Pptc7, Eloc, Rcl1, Cdc42ep4, Atl2,
Htt, Pip5k1a, Trim28, Rpap1, Zyx, Heatr5a, Ttc39b, Pdxp, Trim44, Hnf4a, Cbfa2t2, Hspb8, Naa60, Ncor1, Slc29a3, Akr1e1, Lrrk2, Kif4, Acss2, Rhot1, Sdhd, Cp, Ncoa3, Fbh1, Ldb3,
Rab21, Vamp2, Aldh9a1, Ago2, Serpinf2, Rc3h1, Faf1, Gtf2i, Casz1, Aak1, Acsl5, Clk1, Polr2b, Zfp955a, Il6st, Sdf2l1, Srpx2, Ppp4r3b, Cog1, Mmp2, Bmpr1a, Ass1, Slain2, Setd2, Map2k1,
Slc72a1, Tanc2, Rfx7, Isca2, Cybb, Atg16l1, Arnt, Map4, Fam91a1, Prrc2c, Bhlhe41, Mllt10, Cyb5r1, Dtx3l, Slc35a2, Zc3h12c, Naxe, Asgr2, Large1, Tram1, Plrg1, Olfml2b, Rev3l, Limk2, Dclre1c,
Ppp1r10, Incenp, Ebf1, Prdx1, Tmem245, Ptpn12, Racgap1, Med24, Gusb, Scamp3, Sap30, Wee1, Alg10, Vcl, Nav1, Strap, Bcl9l, Itgb1, Inava, Cnot2, Il6ra, Marf1, Flnb, Ash1l, Peg10,
Upb1, Sf3b3, Mpc2, Hmgcl, Pepd, Fam120a, Plxna2, Slc39a13, Foxm1, Sppl3, Msn, Ccnd3, Huwe1, Ei24, Cnot8, Gorasp2, Cdk12, Gsto1, Hgd, Prkx, Llgl1, Cat, Ncoa2, Copg2, Atxn2,
Gtf3c3, Golph3l, C1qb, Nrp2, Akap6, Fasn, Gtf2h1, Wsb1, Lama5, Znrf1, Psmd12, Sash1, Asxl1, Sys1, Stt3b, Serping1, Hbp1, Lrig2, Scn5a, Hnrnpd, Fam171a2, Evi2, Grk2, Bdp1, Igf2r,
Nipbl, Nsd3, Dnajc5, Nucks1, Gfm1, Ythdc1, Cdipt, Syne3, Nbeal2, Ube2g2, Ssr3, Med15, Rbm15, Edem2, Klf3, Slk, Ubr2, Slc39a10, Btaf1, Abhd4, Mtpap, Sgcb, Apc, P4ha1, Bag4,
Heg1, Utp15, Traf4, Gjb1, Phka2, Slc6a6, Rbbp6, Unc50, Abraxas2, Uqcrc1, Arid2, Cep350, Mybl1, Gan, Bclaf1, Ptp4a1, Septin10, Tacc2, Myo1f, Cfi, Ctnnb1, Dgat2, Cul3, Coro1c, Eci1,
Ryr1, Larp1, Aimp2, Cs, Tpm3, Pcbp4, Ssh2, Mplkip, Hyls1, Ndufa13, Ptdss2, Med13l, Chst14, Eml4, Rpn2, Ptpn9, Srrm2, Tsc22d1, Scaf8, Stc1, Acad11, Rab31, Kcmf1, Csgalnact2, Ostm1,
Slf2, Col3a1, Dpp8, Marchf8, Brap, Dtna, Vdac1, Mmd, Pitpnm2, Spop, Rab8a, Rnf6, Got1, Foxn3, Itih3, Hsd17b2, Hivep1, Ate1, Wdr26, Ltbp1, Rhoq, Rps6ka3, Tbc1d8, Brwd3, Mark3,
Lrp1, Pum2, Os9, Chrac1, Fbn1, Cfap20, Cand1, Usp9x, Ercc2, Smim8, Eprs1, Srgap3, Ltap1, Gli3, Igf1, Npm3, Rsbn1l, Amfr, Igsf8, Cmtm3, Tnrc18, Macf1, Sp2, Foxo3, Aebp2,
Usp21, Zbtb37, Coq8a, Zfyve9, Virma, Tmem258, Tbrg1, G3bp1, Fggy, Gnao1, Kdm5a, Ccdc120, Vwa8, Dmxl1, Sync, Adam10, Cln3, Fbxl19, Cebpz, Herc2, Nol6, Mbnl3, Rnf216, Ppp1r12a, Pygm,
Zmym5, Slc4a3, Il4ra, Vps13c, Luc7l3, Sh3pxd2b, Nf1, Oplah, Lin7c, Dclk1, Lrrc1, Mbnl1, Zfp362, Rbms1, Tspan9, Dpyd, Gclc, Cd47, Etf1, Trim56, Strn, Actn4, Six4, Hectd1, Mest,
Cnot6l, Fem1b, Pom121, Synpo, Ctr9, Msl2, Natd1, Pa2g4, Mindy1, Ugt2b36, Tmem164, Mta2, Eif3l, Fndc3a, Rubcn, Slc12a2, Ccdc71l, Cpsf2, Ubn2, Myo1c, Alkbh5, Sema6d, Irgm1, Mdn1, Tmem170b,
Phf21a, Pdlim2, Suv39h1, Chd8, Atg4b, Utp20, Brd8, Samd4, Bnc2, Dpysl3, Hcfc1, Washc5, Rbm33, Lmnb1, Ing3, Cfl2, Dpysl2, Trim33, Lpl, Eif4a2, Frmd4a, Brd10, Arid1a, Rapgef2, C1galt1,
Bltp2, Cnot1, Arpc1b, Ube3c, Gatb, Aldh1a7, Rlf, Ndufa6, Rps6kb1, Lbr, Alg8, Sun1, Nek1, Mapk1, Dcn, Aadac, Phf10, Cttnbp2nl, Tcerg1, Reps2, Tmem120a, Plekha5, Ndufb9, Pdgfrb, Ptpra,
Cnih4, Has2, Pcgf3, Nr5a2, Cyld, Hspa4, Phc3, Tut7, Anln, Gna11, Pank3, Cldn2, Tmem182, Fam167b, C030006K11Rik, Kdelr1, Nup107, Nbeal1, Col4a2, Arpp19, Rock2, Klhl24, Plk2, Zbtb1, Bhlhb9,
Creg1, Myl2, Arrdc3, Rhobtb3, Peak1, Pbrm1, Sos1, Mon2, Kat6a, Khsrp, Evl, Ahctf1, Chst15, Zmat3, Aacs, Ufd1, Tenm3, Gsk3b, Wac, Vgll4, Galnt7, Dlg1, Zfp451, Ptbp1, Isoc1,
Dram2, Uba5, Ppfibp2, Ubl3, Pcm1, Trap1, Ranbp2, Hsph1, Clta, Cltc, Cox6a1, Nol11, Snrnp200, Ezh1, Gna13, Kcnj2, Rnf138, Ndfip1, Slc35b4, Xpo4, Arid1b, Itih2, Hmgxb4, Chfr, Ces1c,
Qki, Cdc23, Elf4, Nckap1l, Dse, Fbxo33, Ptprk, E2f3, Impact, Hoxc9, Cd302, Kdm4c, Apoc4, Fryl, Spag9, Marchf6, D17H6S53E, Fam110a, Dbn1, Slco1b2, Shc1, Nlk, Atxn7l1, Kat6b, Gpbp1,
Xiap, Cd151, Gpatch2l, Get3, R3hdm1, Retreg1, Rps6ka1, Tmcc1, Msl1, Mylk, Tnrc6c, Sltm, Ckap5, Vsir, Trps1, Dcaf8, Nr1d1, Zfp407, Aldh1a1, Pim1, Cdc16, Rasa2, Nudt4, Limd1, Eloa,
Lrrc58, Ubn1, Lrrc20, Gnb1, Bod1l, Elovl1, Ttc23, Mapk8, Usp24, Rpl4, Itih4, Abcb7, Gprc5c, Maml2, Srcap, Fnip2, Septin11, Nbea, Grpel1, BC005561, Dhx9, Vps13a, Capzb, Rreb1, Nfe2l1,
Foxn2, Ctif, Ddx20, Myh8, Rasal2, Gpr107, Dock11, Elavl1, Auts2, Smu1, Macir, Ap1g1, Ptger4, Taf10, Lifr, Tnfrsf1b, Rxra, Psme4, Eea1, Pdhb, Zfp606, Stx3, Stim2, Fads3, Secisbp2l,
Slc31a1, Lpar6, Fam114a2, Slc38a1, Ipo7, Nup98, Fbxl17, Lats1, Lig3, Dnal1, Plxnb2, Col6a3, Dync1li2, Foxp4, Trappc10, Mrpl32, Smarca2, Taf4, Gls2, Rpl7l1, Cmtr2, Nedd4, Ep400, Srgap2, Midn,
Epc2, Tef, Ssb, Prdx3, Ptpn23, Etfb, Aff4, Zxdc, Itgav, Arhgef12, Myo18a, Ranbp9, Lrpprc, H6pd, Ccser2, Zbtb20, Trim59, Tent4a, Mfn2, C5ar1, Sos2, Kdm6b, Rsl1d1, Plod2, Zfp644,
Mttp, Rnf214, Anp32e, Stau1, Exosc10, Hnrnpu, Snrnp48, Pcnx3, Camk2d, Foxo1, Slc12a6, Arih1, Ahi1, Ep300, Dld, Nectin3, Mbd2, Tln1, Cemip2, Zfand2a, Aplp2, Nhsl1, Rictor, Wdr18, Clic1,
Itsn1, Sp3, Tbc1d31, Naa15, Abcd1, Inpp4b, Scarb2, Cpe, Trmt1l, Gpcpd1, Epb41l3, Sh3rf1, Arglu1, Psmd8, Tns2, Gxylt1, Gtf2h3, Tspyl1, Rnf38, Smarca4, Aff1, E2f8, Zmiz1, Clcn5, Smg1,
Rars1, Smc2, Pdik1l, Col5a2, Alcam, Serf2, Ibtk, Mthfd1, Ipo5, Chd6, Zfp148, Sacs, Rer1, Prodh, Tardbp, Ptpn11, Dll1, Abcc3, Med12, Tob2, Agpat4, Nr3c2, Clasp1, Hmbox1, Zbtb33,
Ell2, Sdha, Kmt2d, Cpne3, Khdc4, Kif21b, Usp33, Col8a1, Ago3, Ndufv1, Mettl22, Ankhd1, Setd1b, Nfat5, Bptf, B4galt6, Bltp3a, Chd9, Aldh2, Slc25a24, Nubp1, Taf12, Ttn, Atp1b1, Osbpl11,
Prep, C3, Gdi2, Plekhh2, Ago1, Vps26c, Faf2, Mib2, Jph1, Klf6, Tent4b, Crk, Polr3g, Ces1f, Cdc42ep1, Apob, Sptlc2, Chd4, Angptl2, Fnip1, Brd2, Ube2b, Rcan2, Rad21, Atrx,
Nrep, Ubxn7, Cyp4a14, Zc3h4, Dvl2, Acer2, Mcm3ap, Gabpb1, Supt6, Zbtb25, Psma6, Tecr, Gtf3c1, Eif4a1, Cpeb3, Npepps, Kif21a, Tnfaip1, Xpo1, Ccnj, Cux1, Jcad, Tbcd, Ttc39c, Usp54,
Pkia, Zfp512b, Frmd4b, Cdk19, Abhd17b, Ndrg1, Tarbp1, Hapstr1, Nrbp1, Keap1, Kidins220, Ankrd17, Bltp3b, Sox9, Wdr20, Senp6, Senp7, Slc25a10, Ahnak, Cdc40, Ireb2, Fosl2, Spg21, Elk3, Fhip2a,
Crebbp, Lpcat3, Prpf8, Atf7ip, Usp47, Adamtsl3, Commd10, Arpc2, Psmd1, Rbm24, Dab2ip, Stat3, Il6, Rnf10, Lrch2, Gpr180, Nfya, E2f2, Acsm1, Cpeb4, Acin1, Arhgap17, Bicd2, Pias1, C2cd2,
Wasf2, Ugp2, Rbm6, Pacs2, U2surp, Aldh1l1, Zbtb41, Inppl1, Ltv1, Npm1, Fah, Rab2a, Rangap1, Ctbs, Rnf4, Sec63, Dicer1, Cic, Polr2a, Nrap, Nmt1, Kars1, Kpna4, Tmem87a, Npc1,
AI837181, Prrx1, Cpn2, Srsf1, Tshz3, Ints11, Cdo1, Dyrk1b, Cblb, Plpp3, Cdk6, Mark2, Riok3, Sec61a1, Lrba, Smad2, Clec16a

microRNA: mmu-miR-125a-3p
